Organism: Sus scrofa
Source: Gene Ontology annotations
Aspect: biological process
Evidence codes: IEA electronic annotation

Genes annotated directly (3):
- PLK4 (polo like kinase 4): involved in, IEA
- E2F8 (E2F transcription factor 8): involved in, IEA
- E2F7 (E2F transcription factor 7): involved in, IEA

GO term: trophoblast giant cell differentiation
The process in which a relatively unspecialized cell acquires specialized features of a trophoblast giant cell of the placenta. Trophoblast giant cells are the cell of the placenta that line the maternal decidua.
Identifier: GO:0060707
Parent terms: is a cell differentiation involved in embryonic placenta development
